# PD090954

Organism: Homo sapiens
Source: Probes & Drugs

Targets (4):
- DRD3 (dopamine receptor D3): cellular pActivity 6.02
- DRD1 (dopamine receptor D1): biochemical pActivity 5.17
- DRD2 (dopamine receptor D2): cellular pActivity 5.04
- DRD4 (dopamine receptor D4): cellular pActivity 5.85
